CAN-MUS-
Homo sapiens, Enrichr library Enrichr Users Contributed Lists 2020

Set type: gene lists contributed by users
Resource: https://maayanlab.cloud/Enrichr

Genes (100):
ABL1, ACACB, ACE, ACHE, ADAM17, ADORA1, ADORA2A, ADORA2B, ADORA3, ADRB1, ADRB3, AKT1, ALK, ALOX5, ALOX5AP, ALPL, AURKA, AURKB, BACE1, BCL2A1, BRAF, CA7, CASP1, CCKAR, CCKBR,
CDK1, CHRM1, CLK1, CLK2, CLK4, CNR1, CNR2, CSF1R, CTSB, CTSK, CTSL, CTSV, DGAT1, DHODH, DNMT1, DPP4, DYRK1A, EDNRA, EDNRB, EGFR, EIF4E, F2, FAAH, GAA, GBA2,
GCK, GPR35, GSK3B, HCAR2, HCAR3, HSP90AA1, HSP90AA4P, HTR2C, IMPDH2, KIT, LCK, LIPG, MAP2K1, MAPK1, MAPK11, MAPK14, MAPK3, MAPK9, MCL1, MME, MMP12, MMP13, MMP2, MMP9, MTOR,
OPRD1, OPRM1, PARP1, PDE10A, PDE4B, PDE7A, PIK3CA, PIK3CG, PPARA, PPARD, PTGDR, PTGDR2, PTGER1, PTGER2, PTGER3, PTGER4, PTGFR, PYGL, SCN9A, SIGMAR1, SLC5A1, SLC5A2, TOP1, UGCG, UPP1
